ABalaapppp
Caenorhabditis elegans, Alliance of Genome Resources curated wild-type expression

embryonic cell

Identifier: WBbt:0006461
Parent terms: is a embryonic cell

Genes expressed here (2):
- egl-18 (Putative transcription factor egl-18): (Nematoda Life Stage, in situ reporter) PMID:11532911
- elt-6 (Transcription factor elt-6): (Nematoda Life Stage, in situ reporter) PMID:11532911
